# aryl-aldehyde oxidase activity

Organism: Sus scrofa
Source: Gene Ontology annotations
Aspect: molecular function
Evidence codes: IEA electronic annotation

Catalysis of the reaction: an aromatic aldehyde + O2 + H2O = an aromatic carboxylate + H2O2 + H+.

Genes annotated directly (1):
- AOX1 (aldehyde oxidase 1): enables, IEA

Identifier: GO:0018488
Parent terms: is a aldehyde oxidase activity
